# positive regulation of cell adhesion

Organism: Candida tropicalis MYA-3404
Source: Gene Ontology annotations
Aspect: biological process
Evidence codes: IEA electronic annotation

Any process that activates or increases the frequency, rate or extent of cell adhesion.

Genes annotated directly (1):
- SUB2 (ATP-dependent RNA helicase): acts upstream of or within, IEA

Further genes annotated to more specific terms (29):
- ACE2 (DNA-binding transcription factor)
- ADA2 (chromatin-binding transcription regulator)
- AHR1 (Zn(II)2Cys6 transcription factor AHR1)
- ARG81 (Arg81p)
- BCR1 (transcription factor BCR1)
- CAS5 (Cas5p)
- CRZ2 (Crz2p)
- CTRG_04509 (uncharacterized protein)
- CZF1 (Zn(II)2Cys6 transcription factor CZRF1)
- DAL81 (Dal81p)
- FCR3 (Fcr3p)
- FGR27 (Fgr27p)
- LEU3 (leucine-responsive transcriptional regulator)
- MET4 (Met4p)
- MRR2 (Mrr2p)
- NOT3 (CCR4-NOT core subunit)
- SNF5 (Snf5p)
- SUC1 (transcription factor)
- TAF14 (TATA-binding protein-associated factor)
- TRY3 (Try3p)
- TRY4 (Try4p)
- TRY5 (Try5p)
- TRY6 (Try6p)
- UGA33 (Uga33p)
- WAR1 (War1p)
- ZCF31 (Zcf31p)
- ZCF39 (Zcf39p)
- ZCF8 (Zcf8p)
- ZNC1 (Znc1p)

Identifier: GO:0045785
Synonyms: up regulation of cell adhesion; up-regulation of cell adhesion; upregulation of cell adhesion
Parent terms: is a regulation of cell adhesion; is a positive regulation of cellular process
Regulates: positively regulates cell adhesion
Child terms with annotated genes: positive regulation of cell-substrate adhesion (29)
